Organism: Rattus norvegicus
Source: Rat Genome Database disease ontology annotations
Evidence codes: ISO sequence orthology

Genes annotated directly (1):
- Erbb2 (erb-b2 receptor tyrosine kinase 2): ISO from ClinVar; ISO from OMIM

Disease: Familial Visceral Neuropathy 2, Autosomal Recessive
This disease is characterized by intestinal dysmotility due to aganglionosis or hypoganglionosis of the colon. Patients also exhibit peripheral axonal neuropathy, ptosis, and sensorineural hearing loss.
Identifier: DOID:9003774
Synonyms: VSCN2
Parent terms: is a sensorineural hearing loss; is a Familial Visceral Neuropathy
